AT3G46070 binding targets
Arabidopsis thaliana, Plant Cistrome DAP-seq (O'Malley et al. 2016)

Family: C2H2
Product: C2H2-type zinc finger family protein
GEO sample: GSM1925224
Assay: DAP-seq on native, methylated leaf genomic DNA
Peaks: 246
Target rule: peak summit from 1,000 bp upstream to 200 bp downstream of the gene start

Genes with a peak near their start (84):
ABCC13, ABCG3, AGD8, AGT2, AHBP-1B, APE2, APS2, AT1G04720, AT1G07120, AT1G11470, AT1G15125, AT1G19485, AT1G19930, AT1G55830, AT1G56310, AT1G63100, AT1G71070, AT1G75730, AT1G75740, AT1G78280, AT1G80630, AT1G80640, AT2G01020, AT2G01021, AT2G01023,
AT2G01210, AT2G01440, AT2G08986, AT2G39440, AT3G05900, AT3G10195, AT3G10200, AT3G41761, AT3G41762, AT3G41768, AT3G41979, AT3G45040, AT3G48410, AT4G22110, AT4G27240, AT4G29360, AT5G01881, AT5G05050, AT5G06940, AT5G11550, AT5G12970, AT5G22580, AT5G37150, AT5G38060, AT5G46100,
AT5G58640, AT5G64460, AT5G66780, BGLU29, CAM6, CBL, CIPK26, CYP94C1, DPE2, EMB3113, ERL1, FER, FEZ, FLA8, GASA6, HRD, HTA2, LAC3, LACS2, MEE40, MEMB11, MIR839, MIR844, MYC4, PAB4,
PCR1, scpl25, SCRL14, SDG38, SKIP6, STN1, UBC28, UGT85A4, VPS26B
